Organism: Homo sapiens
Source: miEAA, miRPathDB GO Biological process mature

microRNAs (1):
hsa-miR-155-5p

microRNA set: low-density lipoprotein particle mediated signaling
